RIV(WBbt:0006839)
Caenorhabditis elegans, WormEnrichr library Anatomic Associations WormBase 2018

Set type: genes associated with an anatomical structure

Genes (16):
- unc-103 (Cyclic nucleotide-binding domain-containing protein;Potassium voltage-gated channel unc-103)
- ace-3 (Carboxylic ester hydrolase)
- unc-7 (Innexin;Innexin unc-7)
- tab-1 (Homeobox domain-containing protein)
- unc-47 (Vesicular GABA transporter)
- ace-4 (Carboxylic ester hydrolase)
- vem-1 (Protein vem-1)
- cam-1 (Tyrosine-protein kinase receptor cam-1)
- flp-22 (SPSAKWMRF-amide 3)
- zig-5 (Zwei Ig domain protein zig-5)
- lim-4 (LIM/homeobox protein lim-4)
- cho-1 (High-affinity choline transporter 1)
- npr-4 (G-protein coupled receptors family 1 profile domain-containing protein)
- unc-42 (Homeobox protein unc-42)
- unc-17 (Vesicular acetylcholine transporter unc-17)
- npr-1 (Neuropeptide receptor npr-1)
